Disease: craniosynostosis 1
Species: Danio rerio
Database: Alliance of Genome Resources disease annotations
Description: A craniosynostosis that has material basis in heterozygous mutation in the TWIST1 gene on chromosome 7p21.
Identifier: DOID:0061010
Synonyms: craniosynostosis type 1; CRS1; TWIST1-related craniosynostosis
Parent terms: is a autosomal dominant disease; is a craniosynostosis
Evidence codes: IEA electronic annotation

Associated genes (2):
- twist1a (twist family bHLH transcription factor 1a): implicated via orthology, IEA based on TWIST1 (Hsa)
- twist1b (twist family bHLH transcription factor 1b): implicated via orthology, IEA based on TWIST1 (Hsa)
